Gene list: T Cell Pancreas Human
Species: Homo sapiens
Database: Enrichr library CellMarker 2024
Set type: marker genes of a cell type
Resource: http://bio-bigdata.hrbmu.edu.cn/CellMarker/

Genes (17):
- CD8B (CD8 subunit beta)
- CD3D (CD3 delta subunit of T-cell receptor complex)
- PTPRC (protein tyrosine phosphatase receptor type C)
- PDCD1 (programmed cell death 1)
- CD40LG (CD40 ligand)
- CD3G (CD3 gamma subunit of T-cell receptor complex)
- CD247 (CD247 molecule)
- CD3E (CD3 epsilon subunit of T-cell receptor complex)
- CD8A (CD8 subunit alpha)
- CD69 (CD69 molecule)
- TNFRSF9 (TNF receptor superfamily member 9)
- IL7R (interleukin 7 receptor)
- CD4 (CD4 molecule)
- SH2D1A (SH2 domain containing 1A)
- HHLA2 (HHLA2 member of B7 family)
- CD6 (CD6 molecule)
- CXCR4 (C-X-C motif chemokine receptor 4)
